Gene set: Uterine Carcinosarcoma
Species: Homo sapiens
Database: Harmonizome dataset DisGeNET Gene-Disease Associations
Description: A uterine body mixed cancer that has_material_basis_in both endometrial carcinoma and sarcoma. (Human Disease Ontology, DOID_6171)
Link: https://www.disgenet.org/browser/0/1/0/C0280630
Set type: disease
Association: gene-disease associations curated from genetic association studies
Measurement: genetic association by data aggregation from genome-wide association and other genetic association studies

Genes (39):
AKT1, ALK, ARID1A, AURKA, AURKB, BIRC5, CTNNB1, DICER1, EGFR, ERBB2, ERBB3, ESR1, FBXW7, FGFR2, FLOT2, FSCN1, HRAS, IGF2, L1CAM, NES, PIK3CA, PIK3R1, POLE, PPP1R2C, PPP2R1A,
PTEN, RACGAP1, SMAD2, SMUG1, SNAI2, SOX4, SOX9, STAT3, TGFB1, TP53, TWIST1, U2AF1, UBB, XRCC2
